NRL (neural retina leucine zipper)
Homo sapiens, ChEA3 tissue library, pancreas

Content: genes co-expressed with the factor in samples of this tissue

Co-expressed genes (300):
RP11-81A22.5, RPL13P6, RPL13P, CTD-2014N11.1, RP11-333A23.2, AC136612.1, CTD-2182N23.1, AP000797.2, RP11-195C7.2, EIF4A1P3, RPS27P25, RP11-254G11.1, RP11-401E9.3, RP11-234N17.1, RP11-366I13.3, RP11-730A19.7, RPL17P40, RP11-793K1.1, CTD-2086L14.1, FIMP1, PNLIPP1, RP11-306I1.1, RP11-108B14.4, RP11-151H2.3, RPL11P5,
RP11-227H15.7, RPS15AP40, RP11-1042B17.2, RPL34P1, RPL13AP, RP11-429A20.2, RP11-597K23.1, RP4-575N6.2, RP1-144C9.2, AC013267.1, RFESDP1, HSPE1P2, RP5-1068B5.1, AC007389.2, ELOCP31, RPL12P6, RP11-363H12.1, RP11-609L23.2, AC096649.1, RP11-439A17.5, CBX3P8, CIR1P3, OR7E37P, RP11-115M14.1, RPLP1P13,
RP11-700P18.2, RPL21P50, NDUFS5P2, RPL21P132, OR10AE3P, RPL13P2, GRPEL2P2, RPL29P28, RP11-69M1.4, RPL17P49, DUTP5, RPS2P52, RP11-270L13.1, TVP23BP1, MED28P8, RP11-277B15.1, MRPS21P1, H3-5, RP11-401F2.2, RP11-97O12.3, VDAC1P4, COX8C, RPS15AP17, RP4-612B18.1, RP11-112J1.1,
RP1-140K8.2, MS4A13, RBMY2FP, RP11-158I9.1, OR7E43P, RP11-809H16.3, SCT, RP11-347H15.5, RPL21P116, RP11-113K21.1, FHP1, CTD-2028E8.1, RPEL1, MESP1, DYNLRB2, USP9YP3, OR7E111P, AP000889.2, HSPE1P1, OR4C1P, RP11-132G19.3, RP11-5O23.1, AC133551.1, RP11-360O19.5, WASHC2EP,
RP1-290I10.2, COX5AP2, RBMX2P3, GTF3AP6, RP11-165H4.2, RP5-1136G2.1, FRMD8P1, RP11-290O12.1, IGBP1P1, CDIPTOSP, RP11-119H12.1, PPIAL4C, RPL23AP16, SAA3P, RPL17P45, RPL27AP, NMNAT1P1, C1orf141, MTND5P23, OR5BT1P, RP11-820K3.2, RP11-214K3.25, CCDC70, NACAP5, NACAP7,
RP11-266L9.4, RP11-434J24.2, TOMM20L, GS1-388B5.4, RPS15AP24, CTD-2410N18.1, RP11-67P15.1, RP11-234B24.5, RP1-196A12.1, RPS2P24, IL17C, RP11-452G18.2, RP11-983G14.3, EIF4A1P13, CHRNE, NDUFS5P3, TSGA13, OR52N3P, EI24P1, AP000797.1, RP11-295P9.2, YPEL5P2, RP11-591L14.1, RP11-570G20.1, HIGD1AP8,
RPS7P2, SCGB1D2, RP11-124G5.1, RP11-51L5.1, GGTA2P, AC241377.1, RP11-465N4.2, RPL17P37, RPL21P23, RPS26P56, LRRC74A, RP11-175E9.2, NXT1P1, RP11-58A11.2, CTD-2515H24.1, CTD-2014B16.2, POTEM, EEF1GP4, RPL23AP25, RP11-244J10.1, RP4-612C19.1, RPSAP27, COX4I1P1, C2orf69P1, PPP1R2P10,
RP11-16L9.1, AC104634.3, RP11-448G4.2, RP11-129O7.2, RPL21P112, RP11-71C5.2, RP11-692M12.5, SAR1AP3, SERBP1P4, ALG1L9P, TMA16P2, RPS24P16, RP11-718B12.5, SNRPCP14, OR4A40P, SFTPD, OR7E106P, RP13-824C8.2, RP11-113C12.8, ELOCP3, AC025750.5, CKLF-CMTM1, RP11-2G17.1, ZFYVE9P1, RP11-8J23.1,
RPL13AP2, SPTLC1P4, RP5-837I24.5, AP002381.2, HMGB3P1, RP11-203F10.6, RPL36AP21, RPL5P15, IL26, RPL34P23, AC068044.1, RP11-428G5.1, RP11-587D21.1, RPL12P8, RP11-578F21.3, MTATP6P13, AC017079.4, RP11-402L1.12, RP11-81A1.3, RP11-118F2.2, RPL12P33, RP11-680L20.1, RP11-389O22.5, AC005363.9, TUBB4BP3,
PPP1R1AP1, RPL21P13, ARL6IP1P2, RP11-415I12.1, RP5-890O15.3, RP11-671E7.1, RP11-1O7.1, RP5-1050K3.3, RP11-325E5.4, RP5-1065J22.4, OR7E23P, RP11-90E9.1, OR51A3P, RP11-624L12.1, RPS23P6, RP11-160H12.3, RP11-16E18.1, USP9YP4, RP11-195C7.3, TP53TG3F, KB-1582A10.1, AC007562.1, RP11-302B13.1, RP11-159H3.1, RP11-6K23.1,
RPL22P11, RP1-303A1.1, CALM1P2, RPL13AP6, RP11-15B17.2, RP11-203I16.7, HSPB2-C11orf52, FTLP10, OR7E46P, RPL7P9, RPS17P1, GPR12, RPL3P13, RPL5P28, MRPS21P2, BCL2L10, RP4-665N4.4, OR51N1P, GSTO3P, GJA9, RP5-1118D24.2, RP11-895M11.2, RPL21P5, MRPS16P2, RP11-453D16.2,
RP11-7F17.1, NELL1, RP11-140L24.3, RAB42P1, RPS27P27, MEIG1, NDST4, RP11-366M4.17, MAGEB10, CTD-2651B20.4, NOTO, RP11-567M21.3, OR7E47P, LA16C-60G3.6, HMGB1P42, OSTCP5, CTD-2651C21.3, RP11-673D15.8, RP4-612B15.2, IFITM8P, AC005229.7, FAUP1, PGAM1P11, RPS7P3, RP11-613G13.1
